GO term: RNA polymerase II, core complex
Species: Canis lupus familiaris
Database: Gene Ontology annotations
Description: RNA polymerase II, one of three nuclear DNA-directed RNA polymerases found in all eukaryotes, is a multisubunit complex; typically it produces mRNAs, snoRNAs, and some of the snRNAs. Two large subunits comprise the most conserved portion including the catalytic site and share similarity with other eukaryotic and bacterial multisubunit RNA polymerases. The largest subunit of RNA polymerase II contains an essential carboxyl-terminal domain (CTD) composed of a variable number of heptapeptide repeats (YSPTSPS). The remainder of the complex is composed of smaller subunits (generally ten or more), some of which are also found in RNA polymerases I and III. Although the core is competent to mediate ribonucleic acid synthesis, it requires additional factors to select the appropriate template.
Identifier: GO:0005665
Synonyms: DNA-directed RNA polymerase II, core complex
Parent terms: is a nuclear DNA-directed RNA polymerase complex; part of RNA polymerase II, holoenzyme
Aspect: cellular component
Evidence codes: IBA biological aspect of ancestor; IEA electronic annotation

Genes annotated directly (1):
- A0A8I3PFZ0: part of, IBA

Genes annotated directly: part of, IEA (4):
POLR2I MICALL1 POLR2C POLR2J

Genes annotated directly: part of, IBA; IEA (9):
- A0A8I3MSU0
- POLR2L (RNA polymerase II, I and III subunit L)
- LOC119872826 (DNA-directed RNA polymerases I, II, and III subunit RPABC4-like)
- A0A8I3S6K2
- A0A8I3Q7Q0
- POLR2H (RNA polymerase II, I and III subunit H)
- POLR2A (RNA polymerase II subunit A)
- POLR2G (RNA polymerase II subunit G)
- POLR2E (RNA polymerase II, I and III subunit E)
